Organism: Sus scrofa
Source: Gene Ontology annotations
Aspect: biological process
Evidence codes: IBA biological aspect of ancestor; IEA electronic annotation; ISS sequence or structural similarity

Genes annotated directly (2):
- HMGB2 (high mobility group box 2): involved in, ISS
- ABCA2 (ATP binding cassette subfamily A member 2): involved in, IEA

Genes annotated directly: involved in, IBA (4):
JUN, JUNB, PAQR7, PAQR8

Further genes annotated to more specific terms (76):
- IL6 (interleukin 6)
- GHRHR (growth hormone releasing hormone receptor)
- TGFB2 (transforming growth factor beta 2)
- ATP1A1 (ATPase Na+/K+ transporting subunit alpha 1)
- SOX30 (SRY-box transcription factor 30)
- IL10 (interleukin 10)
- PGR (progesterone receptor)
- CSN1S1 (casein alpha s1)
- TRIP4 (thyroid hormone receptor interactor 4)
- PHB1 (prohibitin 1)
- AQP1 (aquaporin 1)
- UBR5 (ubiquitin protein ligase E3 component n-recognin 5)
- RWDD1 (RWD domain containing 1)
- YAP1 (Yes1 associated transcriptional regulator)
- SCGB2A2 (secretoglobin family 2A member 2)
- ZDHHC7 (zinc finger DHHC-type palmitoyltransferase 7)
- RHOA (ras homolog family member A)
- DAXX (death domain associated protein)
- GOT1 (glutamic-oxaloacetic transaminase 1)
- CALCR (calcitonin receptor)
- NEUROD1 (neuronal differentiation 1)
- KDM3A (lysine demethylase 3A)
- NKX3-1 (NK3 homeobox 1)
- NCOA1 (nuclear receptor coactivator 1)
- PADI2 (peptidyl arginine deiminase 2)
- RXRG (retinoid X receptor gamma)
- OR51E2
- TGFB3 (transforming growth factor beta 3)
- KLF9 (KLF transcription factor 9)
- GSK3A (glycogen synthase kinase 3 alpha)
- NR3C1 (nuclear receptor subfamily 3 group C member 1)
- UBE3A (ubiquitin protein ligase E3A)
- MED1 (mediator complex subunit 1)
- PPARA (peroxisome proliferator activated receptor alpha)
- GPER1 (G protein-coupled estrogen receptor 1)
- RXRA (retinoid X receptor alpha)
- ESRRA (estrogen related receptor alpha)
- ADTRP (androgen dependent TFPI regulating protein)
- NEDD4 (NEDD4 E3 ubiquitin protein ligase)
- URI1 (URI1 prefoldin like chaperone)
- RXRB (retinoid X receptor beta)
- TNF (tumor necrosis factor)
- TGFB1 (transforming growth factor beta 1)
- ABHD2 (abhydrolase domain containing 2, acylglycerol lipase)
- ESRRG (estrogen related receptor gamma)
- ATP1A2 (ATPase Na+/K+ transporting subunit alpha 2)
- LOC102166523 (RWD domain-containing protein 1-like)
- ESR2 (estrogen receptor 2)
- VPS54 (VPS54 subunit of GARP complex)
- ESR1 (estrogen receptor 1)
- C1orf116
- SAFB (scaffold attachment factor B)
- KDM4C (lysine demethylase 4C)
- PPARGC1B (PPARG coactivator 1 beta)
- TFAP4 (transcription factor AP-4)
- NR3C2 (nuclear receptor subfamily 3 group C member 2)
- POU4F2 (POU class 4 homeobox 2)
- ESRRB (estrogen related receptor beta)
- YWHAH (tyrosine 3-monooxygenase/tryptophan 5-monooxygenase activation protein eta)
- SSTR5 (somatostatin receptor 5)
- NR1H3 (nuclear receptor subfamily 1 group H member 3)
- AR (androgen receptor)
- ZMIZ1 (zinc finger MIZ-type containing 1)
- TMF1 (TATA element modulatory factor 1)
- F1RTW1
- WNK4 (WNK lysine deficient protein kinase 4)
- SLIT2 (slit guidance ligand 2)
- LOC102165761 (heterogeneous nuclear ribonucleoprotein U)
- ANXA1 (annexin A1)
- SLC12A3 (solute carrier family 12 member 3)
- PDE3A (phosphodiesterase 3A)
- NR2E3 (nuclear receptor subfamily 2 group E member 3)
- SRC (SRC proto-oncogene, non-receptor tyrosine kinase)
- CALCOCO1 (calcium binding and coiled-coil domain 1)
- SLIT3 (slit guidance ligand 3)
- CASP9 (caspase 9)

GO term: response to steroid hormone
Any process that results in a change in state or activity of a cell or an organism (in terms of movement, secretion, enzyme production, gene expression, etc.) as a result of a steroid hormone stimulus.
Identifier: GO:0048545
Synonyms: response to steroid hormone stimulus
Parent terms: is a response to hormone; is a response to lipid
Child terms with annotated genes: response to corticosteroid (23); response to progesterone (9); cellular response to steroid hormone stimulus (61)
